MITF (melanocyte inducing transcription factor)
Homo sapiens, ChEA3 tissue library, urinary

Content: genes co-expressed with the factor in samples of this tissue

Co-expressed genes (300):
PPP2R3A, ESRRG, HNF1B, UGT8, WWTR1, DCDC2, NPNT, STK32B, LEPROT, ARHGAP24, COBLL1, GLS, HOXD8, ATP1B1, SLC35F5, ENAM, ERBB4, PKP4, PHLDB2, TRAK2, PPARGC1A, VAV3, CCDC198, SIM1, MMAA,
NHS, RNF180, TFCP2L1, SEC62, RBM47, ZNF148, MOB1B, DDAH1, ZBTB38, CTSO, EPCAM, LGR4, PRKAA2, CARMIL1, COL4A4, DPP4, TMEM245, KANSL1L, PTGER3, JADE1, HIPK2, NR3C2, SLC38A11, PROS1, ENPEP,
KLHL13, CDKL2, KCNJ16, TRIM2, ARHGEF3, PREPL, SLCO4C1, PARD3B, VEPH1, ILDR2, EPB41L5, MPC2, GUCY1B1, ZBTB20, HLF, PKD2, GRB14, LAMTOR3, DOK6, CLCN5, COL4A3, ATP6V1A, ATF2, PDE1A, AHCYL1,
IVNS1ABP, CAB39, CLDN16, ZNF385B, SLC30A9, LAPTM4A, SEMA6D, MAP3K1, LRP2, BMPR1B, CASR, DNAH7, SPATA13, TAPT1, FNIP2, STAM2, MGLL, WWC2, KCNJ10, GMNC, SULT1C2, FNBP1L, PDGFC, LHFPL3, SUCO,
LZTFL1, CTBS, PPP1R21, CC2D2A, KIAA0232, MAP9, DNM3, AFTPH, PCYOX1, SLC2A2, TSPAN12, PARD6B, GRAMD1C, LRRK2, MRAS, TBC1D1, FRMD4B, SEPSECS, PHYHIPL, HNF4G, RCOR3, ATP1A1, DAB2, ARHGAP29, SNRK,
RTN4, EFHC2, HSPA12A, SUCNR1, PLCL1, IRX2, PTPRJ, PRLR, ATP10D, SCN2A, HOOK1, MST1L, NECTIN3, CTDSPL, MIA2, ADD3, NTNG1, AFF1, ACP3, CHL1, DNALI1, IFT88, PTH2R, TRAM1L1, TMEM207,
TBC1D19, TFEC, RNF13, GUCY1A1, ITGB8, NAP1L5, PIK3CB, PAPPA2, P3H2, CFI, RETREG1, SLITRK4, AIF1L, CCDC160, SPP1, WDSUB1, GULP1, FMN1, ARRDC3, RUFY3, RNPC3, UBXN4, SLC16A4, SNX4, SDC2,
DNAJB14, GABRA2, PLEKHH2, CYP4V2, PAX8, SCTR, ZHX3, DEPTOR, CGNL1, SLC25A36, BBS12, ARHGAP18, NMNAT3, SNX29, ANK2, KRCC1, PTPN3, DCAF12L1, TMX4, ITM2B, CALM2, GCA, PIK3C2G, CRYZ, GPRC5B,
AK4, CRLS1, TRPM3, MDH1B, SCIN, SOX6, ZMAT1, PTPRG, NPM1P25, TTC14, HGD, SLC25A30, B3GNT2, VAMP4, CLDN19, ADPRH, CREBRF, ACVR1B, PLPP3, ZFP3, MYLK, FGF9, EVA1A, NDUFA5, CDH6,
AXDND1, ZMYND11, PFKFB2, GIPC2, NOSTRIN, TNS1, NPR1, VEZF1, MFF, CIMIP2C, CPEB2, RP11-766F14.2, FBXL5, GLIS3, RXFP1, CCDC148, RASSF8, SGCB, NPY5R, UGT3A1, AFAP1L2, WWC1, KBTBD11, KITLG, ARMC3,
CIMAP3, EPM2AIP1, ILDR1, DNAH6, GCC2, MGAT4A, RAB1A, VIL1, SECISBP2L, NPY1R, PIK3CA, CFAP43, PDLIM5, MTMR10, TNFSF10, CPQ, ZMYND12, UGCG, GALNT14, MYEF2, STAP1, LAMP2, ZBBX, CCDC191, SCOC,
SLC5A8, PPP1CB, NEURL3, ACADL, SLC8A1, SCP2, RBM43, LMBRD1, CFAP126, CADPS2, KCNIP4, CLMN, APBB2, NEK11, ARL4C, SNHG28, LRCH1, AGTR1, MME, TFAP2B, SEPTIN11, KIFAP3, TEC, SLC4A4, PTGFR
